Organism: Canis lupus familiaris
Source: Gene Ontology annotations
Aspect: biological process
Evidence codes: IEA electronic annotation

Genes annotated directly (1):
- FBXO2 (F-box protein 2): involved in, IEA

GO term: regulation of protein catabolic process at postsynapse, modulating synaptic transmission
Any process that modulates synaptic transmission by regulating a catabolic process occurring at a postsynapse.
Identifier: GO:0099576
Parent terms: is a regulation of protein catabolic process; is a postsynaptic modulation of chemical synaptic transmission
